sulfate assimilation
Canis lupus familiaris, Gene Ontology annotations

The pathways by which inorganic sulfate is processed and incorporated into sulfated compounds.

Identifier: GO:0000103
Synonyms: sulphate assimilation
Parent terms: is a sulfur compound metabolic process
Aspect: biological process
Evidence codes: IBA biological aspect of ancestor; IEA electronic annotation

Genes annotated directly (2):
- PAPSS2 (3'-phosphoadenosine 5'-phosphosulfate synthase 2): involved in, IEA; IBA
- PAPSS1 (3'-phosphoadenosine 5'-phosphosulfate synthase 1): involved in, IEA
